HAND2 (heart and neural crest derivatives expressed 2) (part 1 of 3)
Homo sapiens, GTRD 20.06

Method: at least one ChIP-seq meta-cluster of the factor in the promoter, -1000 to +100 bp from the transcription start site

Bound genes (6004):
LINC01502, ADK, GALNT10, PARP11, ENSG00000280050, TTYH3, LOC100128093, AL355297.2, ENSG00000225511, ENSG00000233033, AL139120.1, ENSG00000256073, TBC1D9B, UBN1, NHSL1, SOX2-OT, ITGB8, SCYL2, ENSG00000230030, WFIKKN2, ZNF714, NTNG2, LIMK2, GRN, DCK,
EXTL2, EARS2, PRDM8, AP4B1, CLIP1, PLA2G12B, STARD10, AC091212.1, P3H4, TCF25, CNIH3, ENSG00000227487, PM20D1, ENSG00000258752, MYH3, AC023669.1, MIR199A1, MIR137HG, ZNF232-AS1, PPP1R18, SIGIRR, AL022396.1, P2RX6, GNAI3, LOC105376588,
ENSG00000230555, QARS1, ENSG00000258691, PPP1R16A, GOLGA4-AS1, ENSG00000250592, SNORA26, MEIS2, ST6GALNAC4, LINC02423, PSD3, OR8H1, JAG1, NCBP1, SETD2, SEMA3F, S1PR2, KIF20B, GTF3C5, ENSG00000257379, STX12, SS18L2, INPP4B, ENSG00000224410, DYRK1B,
ENSG00000224579, AC080129.1, FBXO25, SHB, TRIOBP, NT5DC3, MSTO1, SCAT8, CARHSP1, CHGB, CERS3, NDUFAF5, HSPA2-AS1, EDEM2, ENSG00000239445, CHRND, PPP1R12C, PLXDC1, APOO, ACACA, DPH6, FAR2, TM7SF3, GABRA1, CACNA1F,
PTPN21, EEF1D, DSCR9, HCG20, LGALS3BP, ZNF829, CORO2B, OR51E1, KCNC3, SLC25A16, COL22A1, RPLP1P3, VPS13C, AC099788.1, SPACA6, ACTB, LINC02328, PMS2P3, LINC00347, LZTS1, ENSG00000234207, ENSG00000267426, ATPAF2, RPSAP31, LINC01638,
WDR75, STOX2, CMAHP, MAFG, AC087235.2, C1orf174, ZNF233, GTF2IRD1, ZNF420, SDE2, DCBLD2, H3P17, EXTL1, SPRED2, PRR5, LOC107986448, ADNP, DDX18P1, S100A6, AC022007.1, DSCR10, EIF3J, TXK, AC011466.1, SERHL2,
ZNF189, UGDH, BCO2, MAP3K13, TRIM29, ENSG00000258017, GLT8D2, TRAJ27, GSTM1, S100A4, CSPP1, AL360014.1, JRKL, MIR591, ENSG00000233766, VPS72, CHILL1, HEATR5A, FXR1, DOK7, NOSIP, COX7A2L, ENSG00000257488, MIR584, JKAMP,
ETV3, ADSS2, DPY19L3, KIAA1755, GFUS, AC005342.1, AC243571.2, AC025031.4, POLR2J4, ZNF718, LINC01755, AGPAT1, AL162171.1, PIERCE2, LRRC43, NSMCE2, PDCD2, OMA1, OGFOD1, ATF1, RPL5P31, RANBP3, SPATS2, UBE3B, WDR4,
MCC, SCAF4, ENSG00000274605, AL162591.2, TMEM39A, HK2-DT, ATG9B, CSF3R, SURF2, SLC8A1, MAN1C1, MIR4453HG, TINAGL1, ENSG00000224459, MIR760, PITHD1, NAMPT-AS1, LUCAT1, ENSG00000244286, RPL5P19, COQ8B, MIR1538, AL365205.4, LYL1, ARHGEF1,
YPEL3, ACSL3, KCNQ1, SQSTM1, SAR1A, PRPS1, MIR585, AC026803.2, MIR1207, ENSG00000269014, LINC01972, MIR4466, AC055717.1, LOC105375638, CIZ1, RNU7-51P, CNTFR-AS1, LINC03227, FER1L6-AS1, CRPPA, PNPLA7, ZDHHC1P1, MIR1915, ARIH1, PKM,
ZNF510, LOC105377543, WDR26, LOC100421257, FNDC5, ENSG00000004866, CBFB, DNAJB5, ENSG00000253720, FBXL14, ZNF620, ENSG00000237042, GRPR, MIR3929, ENSG00000261410, CMKLR2, AGA, PACC1, AOX2P, ENSG00000257221, SMIM14, TUBE1, PDCD6IPP2, FBLIM1, AC142472.1,
BSG, ANKS1B, STK24, SFT2D2, POLA1, DPY19L2, MIR3667, SNHG33, ASPH, AMZ2, MIR6781, GHET1, AC105094.1, MIR4432HG, CDC42BPB, FBXO10, ENSG00000277119, SEC14L6, AP2M1, MED16, AC123595.2, TENM2, LEKR1, GATAD1, CIT,
OCEL1, ENSG00000228481, KIF9, FEM1A, RTN4, HEXA-AS1, MAGEF1, ID1, RNU6ATAC32P, RNU6-107P, LINC02691, LMBRD2, HK1, KDM7A, LINC01264, NUTF2, DOCK11, MDK, SLC45A4, TRBV6-1, ERMARD, GAL3ST1, LIPT2-AS1, TMEM259, LINC01679,
FAM76A, TMEM161B-DT, DCTN3, TEX9, DDX11-AS1, POLD3, NSMF, TMEM14A, CD163L1, ENSG00000234690, IDS, MED7, ABCA7, MAML3, UBE2D4, ENSG00000213987, POFUT3, KLHDC8B, SCO1, MT-ND4L, WASHC5, KCNH2, RAB3C, MAFA, PSMG4,
MALRD1-AS1, MYEF2, ENSG00000225098, PSMD9, TXNIP, ZNF430, SEMA5B, ZNF816, WIPI1, RDH10-AS1, EEF1A2, RPL23AP79, NT5C2, AMZ1, FEM1B, ENSG00000268510, NAP1L3, GPR37L1, ENSG00000246560, AL136298.1, GRSF1, AMOTL1, AC073263.2, AGT, SLC41A3-AS1,
ZFAND3, APTX, NEXN, ITGB8-AS1, FAHD2A, CDC42EP4, PURA, PLXNA1, MYO9A, ENSG00000272679, OTUB1, AP000997.3, AC243547.2, OTULIN, FBH1, VLDLR, CDH23-AS1, TATDN2, MAP1LC3B, LOC124904917, C19orf48P, ZYX, ENSG00000229530, LPGAT1-AS1, SLC23A1,
RPL10P15, MAMDC2, SST, INA, DCAF13, TRAPPC12, KLRG1, PSMB10, ENSG00000225742, FYTTD1, PACRG, ENSG00000260018, LARP4, ZDHHC2, NR4A3, IL11RA, SEC13, SPAG9, MPHOSPH6, ZCWPW1, RPL18, LMAN2, NINL, PPP1CA, CCDC9B,
SHCBP1, ANGPTL6, AQP2, LIMCH1, ENSG00000270691, BRD10, CCNB3, SIPA1L1, P3R3URF, ENSG00000249540, LYN, ENSG00000264031, FBLL1, MYO10, NT5DC2, ENSG00000223473, MAP2, CIAO3, AP1G2, GIT1, SOX5, LINC02377, AC004825.2, AC004522.3, DLD,
FDX2, DCAF6, ZDHHC20, SCAND3, ENSG00000215296, Z99572.1, MIR199B, MPHOSPH10, ENSG00000250966, ENSG00000258728, ENSG00000250129, AFF4, SUN3, ATAD3C, SLC25A38, ZNF324B, TMEM59, GFPT1, PDE7A, BFSP2-AS1, RN7SKP57, AC020978.3, WASHC4, SVIP, AC009309.1,
DCLK1, PPP3CA, HNRNPUL1, TIMM17A, AKT1, FYN, MICAL2, FIBP, PKP2, ATF3, TMEM255B, DKK3, DUSP26, GRWD1, ADARB2, ZNF10, INO80C, DTD2, KIF27, MIR365BHG, SUPT5H, LOC124902964, PSMD2, HDDC2, AC006299.1,
SEPTIN7P13, WDR70P1, DANCR, CTH, ABCC1, TDRKH, ENSG00000256630, TLE6, AL355001.2, ADAMTS7P3, RIC8B, RNF138P2, ENSG00000245750, CDK2, SMARCE1, VPS18, CACUL1, FBXL13, IGSF3, RPTOR, MAP2K5-DT, ENSG00000262495, RAB11FIP3, ENSG00000231243, MTFR1L,
ZNF527, STX16-NPEPL1, ZSCAN31, ENSG00000279886, CCDC34, LOC124903037, TMPRSS15, TRIP13, MXRA8, NCOA2, PICALM, SLC20A2, AC097372.1, ITGB1-DT, OTUD7B, ATP5MC2, MYO1B-AS1, CEP350, AP000821.1, TUBG2, IL13, PBX2, MIR548AG2, MIR5188, AC023300.1,
CYP2W1, PRR36, APOLD1, TDG, ENSG00000260678, KLHL2, SLC22A4, LOC100419318, AC242426.2, LOC100420879, AC022903.1, ENSG00000268790, ENSG00000243193, AC106037.2, CDC16, AC025754.1, LRRC2, H4C2, CHD3, CADM3, RFC5, CCDC69, PACSIN2, COMT, RBM39,
F2RL3, ZNF670, AL109659.2, MINDY2-DT, MIR4733, PEX2, ENSG00000279446, ENSG00000227028, ICA1, SCAND3-AS1, FAM167A, VASP, EWSAT1, CYB5R3, DMTN, CBLB, MIR8053, ENSG00000278941, UGDH-AS1, TM2D1, ZNF76, TMEM209, GNAI2, SRSF11, MIR4449,
CCNDBP1, ENSG00000251675, CPNE7, U2AF2, SERTAD4, ANXA2, RBFOX2, FBXL9P, C1GALT1C1L, METTL18, FBXO47, MIR1249, ADD1, NOX5, KLHL25P1, RNF20, KCTD2, ENSG00000255371, ENSG00000223745, CARD8, CHKB-DT, LRRN3, YARS1, GLG1, SNAI2,
SNORD28B, RNF11, COLQ, TKFC, DNMT3A, AC084030.1, PCBP3, UBAP2L, AEBP2, PCSK1, RSAD1, UFSP1, AC011731.1, XNDC1N, LRRC24, CELSR3, DBF4, ENSG00000283108, NELFCD, CZIB-DT, HGD, FSIP1, ZNF232, AC140481.2, RPS27L,
ENSG00000227775, AC010997.5, AC011468.5, HLTF, ENSG00000244036, NTNG1, ATP4B, TNRC6C, DPY19L1, ZNF383, SCN1A, ZBTB45, ARHGEF17, LOC100288590, ENAH, LEMD2, WIPF2, LINC00898, MID1, FUS, H4C8, DNAJC30, RPS26P21, EFHC1, MIPEP,
AP000911.1, LINC02898, MFSD12, PHLDA1, KRT7, SEC61B, RMDN1, ENSG00000228323, GTF2A2, ARMC7, TMEM18, NFIC, YIPF7, C21orf58, MAN1B1-DT, GRID2IP, ATP1B1, MGLL, OST4, PCSK1N, METTL15, ACAP3, TEX26-AS2, C10orf53, HSD17B1-AS1,
ADAMTS9-AS2, AL133387.1, ENSG00000188185, NQO2, RNU1-132P, SLC18A2, TP73, PLEKHM1, CLCNKA, AP001267.4, TRAF3IP2-AS1, PROKR1, MUC5B, KCNJ12, LSM12, ZNF407, CYGB, LOC124904613, MXD1, NPHP3-ACAD11, GFRA1, OSBPL3, WTAP, CENPM, PRRT3-AS1,
ZNF470, ABCC5-AS1, MSI1, SAP30-DT, FAM89A, ODAD3, CNOT7, ENSG00000273654, PIK3IP1, CXXC4, LINC02983, AC008897.2, OSBPL10, AL008718.2, AC015908.3, UBXN8, GABARAPL1, KIF16B, LSP1, ENSG00000264772, DENND2B, AC044839.3, MARCHF3, ARID4A, AC233728.1,
FANCA, AL392083.1, LINC02873, ZNF622, SLC35G2, SLC16A10, ANAPC13, MYORG, AC079305.1, AC108482.1, BHLHE40-AS1, LOC124900256, AC087623.3, CALM2, HSPA13, FUZ, NBPF1, KLHL18, SMC1A, HACD1, ANKFN1, TLN2, RECQL4, EIF2B4, ENSG00000259687,
ENSG00000261553, LOC105372253, GLI1, UBTF, ZEB2, LOC105372295, PLEKHA6, NCK2, ST20, WWC1, ENSG00000249494, OBSL1, AC104564.4, SLC7A11, ZNF615, SAMD4A, PARM1-AS1, U95743.1, PIP4P1, NAT9, SND1, AP000785.1, ENSG00000237234, PCGF1, RDUR,
MRPL30, GPM6B, FMN1, KIAA1143, ZNF589, LINC01585, TFAP4, NTAN1, LINC02424, RSRC1, ID3, AQP10, CDK11A, ZNF611, TRIM69, LINC02872, ENSG00000276397, CCAR1, MFAP2, PACS1, LTAP1, ENSG00000224367, SHOC2, MYADM, MRPL39,
ENSG00000279979, WDR53, TTC12-DT, GRAMD4, NMB, SLC22A5, MCPH1-DT, STK16, CTSV, EVI5, AC091271.1, MCF2L, ENSG00000283355, KDM4B, PRPH, TRMT10A, LAMP1, F8, ABHD12, ERCC5, CDC25A, AFP, PIK3C2B, SLC6A17-AS1, SPRY2,
H2AX, AL356289.1, ATP5F1B, AL132857.1, NELFA, NISCH, PGM5P4-AS1, BCAR3, DNAH7, S100A11, PER2, WNT3, GOLM1, NGRNP4, LINC01587, MTHFD1L, ENSG00000261514, TLE4, SLC25A32, C1QTNF1-AS1, MRGPRG-AS1, STK4-DT, TGFBI, ZBTB48, LRRC8D,
SEZ6L2, ENSG00000276116, LOC100420066, PXN, HDAC9, LDLRAD4, PSMC6, ENSG00000184220, RBM44, BEND4, RERE, SH3BP4, ENSG00000283234, CLPB, ENSG00000241754, AP006219.1, SOSTDC1, MT-CO3, PFKFB3, FLNB, ZBED4, AC107294.1, ENSG00000232696, AGAP3, LCNL1,
E2F3, FARSA, AL138731.1, UNC5B, ENSG00000282897, PRAME-AS, C1orf216, RUSC2, CCDC86P2, AP003059.2, SARDH, TSTD2, SLC35H1, IFT20, DICER1, ADA2, NRBP1, TADA2A, NCS1, ENSG00000228350, PDE7B, PAQR5, AP001172.2, UBFD1, FGF3,
RNA5SP175, DEPDC5, RGS14, ENSG00000204685, UTRN, STRN4, DOCK2, SPRTN, ENSG00000251325, SOD2, DENND5B, UPP1, LSMEM1, ENSG00000259532, ENSG00000256343, ENSG00000258627, BLACE, LSM6, AC087565.2, RPL5P14, MYO19, SLEAR, ENSG00000245385, ZNF706, CATSPERG,
DCSTAMP, AL137024.1, PBLD, CPSF4, SAMSN1, ENSG00000272989, ANKRD36C, RGMB, MALAT1, MCF2L2, HNRNPF, ENSG00000261595, ENSG00000254502, PLGRKT, ABCB8, GNG3, SMUG1, LMNA, DNAH10, LOC158434, OLMALINC, NCAM1-AS2, RBM25, MUC4, ARF3,
DCUN1D2, PA2G4, AC005523.1, NAA40, HDAC7, ENSG00000227227, ADAMTS3, LMNB1-DT, CEP170, THY1, BIN3, CHFR, ENSG00000185041, ENSG00000248949, ZNF354A, TOR1B, IGSF9B, ACER3, EXOSC5, MC4R, SNAI3-AS1, AC008676.1, TRAFD1, NALCN, GSK3B-DT,
CHRNA4, Y_RNA, LINC01036, ZNF143, ENSG00000238123, AP003559.1, MIRLET7I, NCAM2, RPS13, CHD9, ACOT9, AFF3, TIMM17B, ENSG00000206417, TSPAN3, YPEL3-DT, ENSG00000254680, AL356740.3, TACSTD2, POU2AF1, HHAT, ENSG00000269403, SRSF2, PPP2R1A, Z82244.2,
DUSP1, AP005120.1, ENSG00000253912, DDC, WDR62, RASSF1, ETV1, CDC42BPA, IFT38, ENSG00000269646, SPATS1, CYP4F26P, PAFAH1B1, CAPN1-AS1, PDIA3, SLC25A4, APOC3, NBAS, AL139383.1, CCNYL1, RPL23AP71, FYRD1, MREG, TBCD, NACA,
MAP2K4, MIR4505, LGMN, RNH1, STAU1, ATP6V1G2, ENSG00000267121, PHF23, MIR99AHG, ENSG00000272410, GTF3C2, AP000317.1, ZNF525, ARNT, PCLAF, KLHL7, PLXNB2, MAST2, ENSG00000261416, EMC7, ABCC5, CORO2A, ENSG00000256007, TMEM134, MT-TN,
AC245041.2, RUBCN, AC023115.1, ING3, TRMT6, TNPO1, IST1, ENSG00000249057, BRD3OS, IGF2BP3, BUD13, SMPD4, TSC22D4, TNS2, CLDN5, LINC02615, AC009065.7, AC007881.3, LINC00934, RRM1, DNAJC27, ENSG00000214369, SLC19A1, ACVR1B, PRSS12,
DNAH8, NCAPG, TLCD3B, USP33, ZCCHC24, PGF, ASS1, ENSG00000258620, SPATS2L, ENSG00000276067, LARS1, ACE, MTOR, LOC105378482, MRTFA, CA12, CACNA2D3, RAB30-DT, AC034102.3, AC012307.1, LINC00972, PROZ, PRG2, GRHL3, TRPM8,
ENSG00000237947, TIMP1, LINC02213, SNRPB2, ZNF136, SAXO3, AC023469.2, LINC02731, LAMB4, LOC105372430, ANXA11, CPEB3, EEF2K, SPATA6L, ENSG00000274721, QDPR, CADPS, ENSG00000275674, RBM15B, RPL26L1, PPP4R1, AMD1, STC1, NUP107, MTNAP1,
KRT32, ENSG00000257570, RHOBTB1, DEFB130A, AC008443.4, SLC25A45, RIC8A, FIZ1, UTP23, AC124067.4, ARG2, KCNJ8, PTPN23, CHIT1, ZNF143-AS1, LINC01870, ENSG00000277319, ARRB1, ENSG00000236274, LAMP5, TRPV2, MAPRE3, ZNF791, SOCS4, AC092958.2,
KIAA1614, LAMB3, APOBEC3B, GSE1, AC078880.1, TNPO3, LOC105370777, KCNQ5, RPL26L1-AS1, TH, ID2, OSBP2, ENSG00000199831, ANKDD1A, SIAH2, ZNF860, TXNDC16, DBX1, P2RY6, PCCB, ENSG00000255104, STIL, ENSG00000234692, EGLN2, ILF3,
HHLA2, ENSG00000250159, ENSG00000283635, PPP1R15B, AC005901.1, ATXN2, SPINK4, KNTC1, SYAP1, SLC51B, BIN1, ARHGAP11B-DT, CHRNA5, AC131210.1, HIF1A, MIR3934, MIR3170, MEF2A, ENSG00000227671, ENSG00000230138, AC005837.4, ENSG00000253590, NPHP3, LCORL, RASGRF1,
EIF4B, ODAD4, DPYS, DCAF15, CENPC, ENSG00000267408, ZDHHC11, INHA, FILIP1L, SLC12A5, ALDH7A1P2, AL138916.2, MMP17, FRS2, BUD13-DT, ENSG00000260795, MLEC, ENSG00000277968, SLF2, GAS5, ADAMTS6, HS6ST1, TH2LCRR, C1QTNF6, SMIM2-AS1,
ENSG00000258957, ABCF3, CUL4B, ENSG00000236714, TRBV30, ROBO1, ENSG00000271474, EDNRB, TLK2, ZNF546, ENSG00000224897, ANK2, AC005342.2, DHCR7, AMDHD2, ARHGDIB, ENSG00000251171, TRBV6-8, ZNF816-ZNF321P, RBP1, ENSG00000279593, AC073283.2, LMNB1, YWHAZ, CDK13,
AC051649.1, FOXO3, BCL2, CDIPT, AGR3, ZNF395, MTARC1, EIF2AK1, ERV3-1, RAB40A, ENSG00000237609, VTRNA1-3, AC114763.2, ENSG00000205018, WWOX, AC087521.3, GTSE1-DT, BPTF, ALDH18A1, ZZZ3, AC084781.2, RNVU1-2A, AC026954.3, FKBP10, ENSG00000272273,
TP53I3, DMTF1-AS1, DAXX, ENSG00000270761, ENSG00000255427, FHAD1, TOGARAM2, ENSG00000280571, MAPK7, ENSG00000224032, ZNF318, ENSG00000253879, ART4, RHOBTB3, PSPH, MARCHF7, ZNF358, EFCAB5, NFE2L2, IGHV3-66, CCDC82, EMC6, ENSG00000228044, LINC02248, RFC1,
RHBG, USHBP1, ENSG00000228903, ENSG00000272677, NUP58, SEH1L, LOC124900297, TRIQK, AC090630.1, SMYD4, DUSP6, PATZ1, EXOC8, NCKAP5L, RNU6-922P, OCIAD1, GRK6, DENND1A, METTL27, ENSG00000203441, ALG1L2, KAZALD1-DT, ARC, AC093732.1, TRPS1-AS1,
LOC105376892, ENSG00000242242, MFHAS1, ENSG00000269811, LOC105376174, HSPH1, MMUT, AC069234.4, SPRYD4, ENSG00000229204, ATP23, SLC11A2, CCND1, AC010907.2, FAM9B, VEZF1, ENSG00000248652, YIPF5, RP1L1, UMAD1, GLRX5, ARRDC1-AS1, AL161908.2, LIPT2, CHPT1,
TLE2, DAB1, DGKZ, ENSG00000213297, HMGB1P23, TLE1, B3GNT2, HIPK1-AS1, NFKBIB, ZNF302, PARK7, ENSG00000271959, MAP1A, AC092673.1, ABCA15P, NDRG4, AC027644.3, TM9SF2, SLC2A4RG, MBTPS1, MRPL55, ENSG00000238224, AC010997.3, TRAJ21, KLF7,
ADAMTS7P4, PLEC, NMT2, LINC01780, RNU7-127P, DPP8, AC108752.1, FRMD4B, EXD3, VGLL4, MSL2, FSTL3, LINC02991, TMUB2, ENSG00000233203, DNASE2, ZBTB14, PHYHIP, PEX11G, LOC105370532, FOLR1, NKX6-3, ENSG00000235021, HSPA9, CSRNP1,
TBX4, AC010504.1, MCM3AP-AS1, TPP2, SLC38A12, ADHFE1, AC005920.1, DOC2B, NAV2-AS3, H4C4, HK3, RCOR2, NFIB, EBF1, TOP1MT, WBP4, FAM162A, SLC12A4, KLHL12, WAPL, UQCC1, SLC5A10, E4F1, PTK2, AL359915.1,
RNU5F-3P, ENSG00000260274, LMNTD1, ENSG00000178457, MRPS30-DT, DNAJC25-GNG10, MCPH1, PHOX2A, AL138762.1, CSTF3, COL1A1, RELN, SNX15, SRGAP2, ZNHIT1, APC, ABCC3, AP005329.3, ATIC, GPM6A, PLAC8, LOC105372705, TRIB1, LPGAT1, BCL2L13,
CSAD, MIR6790, AC009961.1, RBAK-RBAKDN, KCND1, ZNF536, SLC25A37, PSTPIP1, SNHG8, SYNPO, ANXA3, STRADA, CFL1, ZNF141, FBXO45, SERTAD3-AS1, SEPTIN7-DT, ENSG00000250984, SLC17A2, DNAAF10, FAM163B, XPO6, LINC02292, TFAP2B, M6PR,
CTNND1, ACVRL1, TMED10, SLC9D1, FBXO8, SSTR5-AS1, PTGER2, AF111169.2, LRMDA, RPL22, PPP2R2B, BMP4, TRIM62, AC022467.1, SLC12A9, C1orf105, CALHM2, ZFPM2, ADAMTSL2, PXK, TBC1D12, KCTD21-AS1, PPIF, ENSG00000273217, SLC17A9,
MFSD6, EML6, SPRY4, PCDH1, RBM45, ASB16-AS1, CCN3, DDX41, TMOD3, CSTF1, CHL1-AS1, CHST11, TMEM87A, ITGB5, SPINK9, PCYOX1, ITPR1, NUDT21, LINC01721, TPCN1, LINC02735, DNHD1, TOX-DT, CLTC, ENSG00000237352,
PDHA1, TILRLS, MED15, RN7SKP125, API5, LFNG, LINC01348, ENSG00000177337, NRSN1, METRNL, RXFP4, ENSG00000279527, AL445218.1, AC128709.1, CKB, GANC, BTBD10, ENSG00000275613, NOL6, CHD7, RNU4-40P, PBX4, TOX2, ENSG00000231170, TTYH2,
MED15P5, GLIPR1L2, PIGV, ENSG00000235431, CYTH3, BSCL2, AC079766.1, CFAP251, SNX29P2, FLNA, GABRG3, TRMT61B, RNA5SP178, THOC5, ACSF3, ENSG00000267048, WDR86, FH, BCL9L, HSP90AB1, LRP3, TMEM120B, OTULINL, GALNS, AC105094.2,
MAP3K1, FGF19, GATA2, AL356488.2, RNVU1-21, TBX2, TVP23C, PIK3R1, ENSG00000250222, ENSG00000227036, AL161937.1, SFR1, KIF18A, ENSG00000260905, AL590787.1, LINC00970, SNORA44, EP400P1, ETV2, SH2D6, MITF, NR2F2-AS1, TMEM127, DUSP3, TENM3,
LOC105379340, TRBV6-6, SLA, LRP6, ARHGEF7, ARSG, SOCS6, LINC01273, DNMT1, LRRC41, CENPA, CTSB, CRACD, UQCC6, CHRNB4, ENSG00000272822, NRM, CRABP1, CDCA7L, MPP1, UGP2, TPRG1, TK1, AP000424.2, AC106028.5,
MRPS27, RNU6-7, LINC02843, GTF2A1-AS1, TPM1, RSL24D1, MIR4638, ZNF341-AS1, DGKG, NYAP1, ENSG00000215589, ZNF808, PROM1, DACT3-AS1, ENSG00000204060, GADD45G, DCAF17, AL596244.1, TUBA3FP, NABP1, AC078880.4, PAQR8, LINC02386, MAGI1, UBN2,
ACSF2, COX11, MIR6070, MIR4515, ZNF524, AF129408.1, ENSG00000264538, ZNF286A, AC009133.4, SREBF2, BRMS1L, RXRA, CELF3, ENSG00000124224, SRP68P2, ENSG00000205424, MAD2L2, CALD1, SPPL2B, AL031670.1, ENSG00000277752, MC1R, RNVU1-34, LOC100506474, GCK,
SLC35E1, HDAC5, EIF3E, FOXRED2, SIRAL2, LINC01775, TUBAP11, MARCHF10-DT, ENSG00000277072, DCP1B, ZNF503-AS1, EFR3B, ENSG00000213904, NOP10, CLMN, ENSG00000280194, ZNF557, ZNF625, RAF1, CHTOP, MVP, RNF24, RNU6-47P, RPPH1, CDK6,
CSF1, DDX11, NUCKS1, SURF1, ZDBF2, AKAP6, KRTAP24-1, LOC121296, AIFM2, AL590302.1, KY, FARP1, AC084262.1, RBMS3-AS2, LINC02751, ENSG00000234076, ITGB1, GLYATL2, GFRA3, WDFY3-AS2, PRKAB1, FAM110A, THEMIS2, ENSG00000130703, PWWP3A,
TOR1A, PIP4P2, HSF1, ENSG00000256837, AL451127.1, FTO, KIF1A, FRYL, FAM111B, ARID1A, TMA7B, HES6, MCL1, ENSG00000254906, COMMD9, ALK, AXL, AL137779.1, TNNT1, CDK5, VAPB, ASIC1, EIF3M, AC002101.1, SPRING1,
SHANK2, ENSG00000227398, AC009093.2, ENSG00000264914, BBS7-DT, PRDM2, VAMP8, ENSG00000240759, ADAM3B, ENSG00000231441, AC108136.1, SHPRH, SLC6A6, LRIF1, SRFBP1, RAVER1, PTPRU, NBPF15, PARP9, ENSG00000271180, ENSG00000251038, ENSG00000253702, ZNF669, NDRG1, CDK5R1,
NFKBID, ZNF692-DT, LINC00871, ENSG00000233581, RNU6-1208P, ENSG00000242771, SLC25A26, AC009955.3, MYCBP2, POLG, KLHDC7A, AL512598.1, ACER2, CHKA, ATXN1, ENSG00000271099, ATG5, DYRK3, CDH12, AC005746.3, HEXIM2, ENSG00000260338, RNU7-124P, AL022328.1, NOXA1,
HEXA, S100A2, RPL31P13, NCKAP5, LSM8, MEG3, KLHL11, VKORC1, BCKDK, ZNF711, ENSG00000259669, RAPGEF2, CPA1, RSPO4, CHCHD6, LOC102723324, DEFB130B, FBXO42, PDE11A, IQSEC1, FPGT-TNNI3K, CORO1A, SUSD1, MGAT4C, C12orf42-AS1,
MFAP4, ARSF, MAD1L1, SPHK2, LSS, PCCA, ENSG00000253823, MRPS14, PCDH15, NR2F1, LINC01950, ENSG00000179082, ENSG00000278952, MARK3, TBC1D14, AC005920.3, ENSG00000218596, ABCA12, CLDN12, BAG3, AMPD3, ANG, CUTA, POLR2D, GID4,
RNU6-554P, NAMPT, SLC6A3, WSPAR, LINC02035, BSDC1, ANO7, SH2D2A, LOC101927845, CDK6-AS1, PRKAB2, AC074257.1, LINC03235, STOM, DPH7, AC005828.4, MSANTD1, WBP1, PPP6R3, H1-5, STYX, GFM2, CCDC167, CLU, ENSG00000215023,
STAC, FBXO34-AS1, ENSG00000249352, ACP2, SLC39A13, RPL10P3, SCAF11, AC018521.4, SNAP25-AS1, KLHL21, AC010907.1, PKIA-AS1, AC021016.3, SON, CCNK, SMIM14-DT, ENSG00000283663, G2E3, CACNB1, CETP, TMED7-TICAM2, MDC1, ITLN1, EDIL3-DT, AC013565.3,
TBX20, DACT3, SMIM7, PHACTR2, TMCO6, CRYGN, PDE4B, CRCP, ENSG00000259664, SH3BGR, TMEM205, GXYLT1, CYREN, AC027307.1, ENSG00000277496, RNU6-1160P, AC009464.1, PIN4, LAMB1, AC243585.2, HNRNPA3P11, LOC105374042, ARAP3, TXNRD2, MROH1,
MT-TG, TBC1D24, ENSG00000166272, ATAD1, RNU6-1288P, ENSG00000279673, VCF1, SSBP3, RXRB, FUNDC2, MAGOHB, ENSG00000235052, HMGA1, AXIN2, ARRDC4, LINC00575, CREBBP, SAP30, PHF20L1, TMEM132C, SAMD8, KCNIP1, POLL, ENSG00000239218, GAPVD1,
ENSG00000263627, AC096920.1, GSTA4, LINC02777, DGAT1, RBM39P1, CTDSP1, EYS, SCAMP5, DNAJA2, ENSG00000132204, KEAP1, CAPS2, ENSG00000253330, HPS1, MTCO1P51, TNFRSF19, KRT8, LOC105375341, SPACA5, RAPGEF5, BCS1L, ARHGAP24, WDFY4, PPM1E
